Compounds and their targets, Probes & Drugs
Organism: Homo sapiens

PD166197: MCL1 (biochemical pActivity 6.95)
PD169843: MCL1 (biochemical pActivity 7.32); BCL2A1 (covalent; biochemical pActivity 7.86)
S63845: MCL1 (biochemical pActivity 7.41)
S63845: MCL1 (biochemical pActivity 7.41)
dMCL1-2: MCL1 (biochemical pActivity 7.52; cellular pActivity 7.52)
PD146002: MCL1 (biochemical pActivity 7.75); BCL2 (biochemical pActivity 7.77); BAD (biochemical pActivity 5.92)
PD134250: MCL1 (biochemical pActivity 8.44); BCL2 (biochemical pActivity 6.36)
PD128605: MCL1 (biochemical pActivity 8.52); BCL2L1 (biochemical pActivity 5.28); BCL2 (biochemical pActivity 6.11)
PD243589: MCL1 (biochemical pActivity 8.61); ALB (biochemical pActivity 5.84)
PD134253: MCL1 (biochemical pActivity 8.64); BCL2 (biochemical pActivity 6.24); BCL2L1 (biochemical pActivity 4.72)
Mcl-1 inhibitor 6: MCL1 (biochemical pActivity 8.67)
PD134247: MCL1 (biochemical pActivity 8.74); BCL2 (biochemical pActivity 6.26)
PD134254: MCL1 (biochemical pActivity 8.8); BCL2 (biochemical pActivity 6.85)
PD134255: MCL1 (biochemical pActivity 8.82); BCL2 (biochemical pActivity 6.02)
PD134248: MCL1 (biochemical pActivity 8.85); BCL2 (biochemical pActivity 6.51); BCL2L1 (biochemical pActivity 4.68)
PD134249: MCL1 (biochemical pActivity 8.92); BCL2L1 (biochemical pActivity 4.96); BCL2 (biochemical pActivity 6.6)
PD134252: MCL1 (biochemical pActivity 9.41); BCL2 (biochemical pActivity 6.28)
ABBV-467: MCL1 (biochemical pActivity 9.63)
PD134256: MCL1 (biochemical pActivity 9.7); BCL2 (biochemical pActivity 6.25); BCL2L1 (biochemical pActivity 4.58)
VU0661013: MCL1 (biochemical pActivity 9.73); BCL2 (biochemical pActivity 6.14)
PROTAC Bcl2 degrader-1: MCL1 (cellular pActivity 4.93); BCL2 (cellular pActivity 5.41)
PD142396: MCL1 (cellular pActivity 4.97); BCL2 (cellular pActivity 4.98)
PD142395: MCL1 (cellular pActivity 5.0); BCL2 (cellular pActivity 5.01)
PD142400: MCL1 (cellular pActivity 5.1); BCL2 (cellular pActivity 4.82)
PD142394: MCL1 (cellular pActivity 5.12); BCL2 (cellular pActivity 5.71)
PROTAC Mcl1 degrader-1: MCL1 (cellular pActivity 6.13); BCL2 (cellular pActivity 6.27)
BRD-810: MCL1 (inhibitor)
MURIZATOCLAX: MCL1 (inhibitor; biochemical pActivity 10.87); CYP2C8 (biochemical pActivity 5.5)
PD193441: MCL1 (inhibitor; covalent; biochemical pActivity 7.57)
ML1-SA1: MCOLN1 (activator)
ML-SA5: MCOLN1 (activator; biochemical pActivity 5.3); MCOLN2 (cellular pActivity 6.05)
MK6-83: MCOLN1 (activator; biochemical pActivity 6.98); MCOLN3 (activator)
estradiol 3-methyl ether: MCOLN1 (blocker, inhibitor; biochemical pActivity 6.44); MCOLN3 (inhibitor; biochemical pActivity 4.71); MCOLN2 (inhibitor; biochemical pActivity 5.23)
ML2-SA1: MCOLN2 (agonist)
PRU-10: MCOLN2 (inhibitor; biochemical pActivity 5.27); MCOLN3 (inhibitor; biochemical pActivity 4.8); MCOLN1 (inhibitor; biochemical pActivity 6.39)
EVP-21: MCOLN3 (activator; biochemical pActivity 4.28)
ML3-SA1: MCOLN3 (activator; biochemical pActivity 5.05)
SF-21: MCOLN3 (activator; biochemical pActivity 6.35; cellular pActivity 6.08); CRHBP (biochemical pActivity 4.86); CRHR2 (biochemical pActivity 4.86)
SF-22: MCOLN3 (biochemical pActivity 6.21; cellular pActivity 6.06); MCOLN1 (activator; biochemical pActivity 6.3); ALDH1A1 (biochemical pActivity 4.35)
(rel)-ML-SI3: MCOLN3 (cellular pActivity 4.77); MCOLN1 (cellular pActivity 5.58); MCOLN2 (cellular pActivity 5.56)
